Compound: BOP
Species: Homo sapiens
Database: Probes & Drugs

Targets (4):
- ITGB1 (integrin subunit beta 1): antagonist; biochemical pActivity 11.3; cellular pActivity 9.85
- ITGA4 (integrin subunit alpha 4): antagonist; biochemical pActivity 11.3; cellular pActivity 9.85
- ITGA9 (integrin subunit alpha 9): antagonist; biochemical pActivity 11.52
- ITGB7 (integrin subunit beta 7): cellular pActivity 8.55
